# apolipoprotein A-I-mediated signaling pathway

Organism: Danio rerio
Source: Gene Ontology annotations
Aspect: biological process
Evidence codes: IEA electronic annotation

The series of molecular signals initiated by apolipoprotein A-I binding to its receptor on the surface of a target cell, and ending with the regulation of a downstream cellular process, e.g. transcription.

Genes annotated directly (1):
- abca7 (ATP binding cassette subfamily A member 7): involved in, IEA

Identifier: GO:0038027
Synonyms: apolipoprotein A-I-mediated signalling pathway
Parent terms: is a cell surface receptor signaling pathway
